# sideroblastic anemia

Organism: Drosophila melanogaster
Source: Alliance of Genome Resources disease annotations
Evidence codes: IEA electronic annotation

A microcytic anemia where the bone marrow produces ringed sideroblasts rather than healthy red blood cells (erythrocytes).

Associated genes (5):
- ABCB7 (ATP binding cassette subfamily B member 7): marker via orthology, IEA based on ABCB7 (Hsa)
- Alas (Aminolevulinate synthase): implicated via orthology, IEA based on alas2 (Dre); IEA based on ALAS2 (Hsa)
- Calr (Calreticulin): implicated via orthology, IEA based on CALR (Hsa)
- CG2100 (uncharacterized protein): implicated via orthology, IEA based on CCA1 (Sce)
- LeuRS-m (Leucyl-tRNA synthetase, mitochondrial): implicated via orthology, IEA based on LARS2 (Hsa)

Further genes annotated to more specific terms (5):
- TyrRS-m (Tyrosyl-tRNA synthetase, mitochondrial)
- Pus1 (Pseudouridine synthase 1)
- Hsc20 (Heat shock protein cognate 20)
- Hsc70-5 (Heat shock protein 70 cognate 5)
- Grx5 (Glutaredoxin 5)

Identifier: DOID:8955
Synonyms: hypochromic anemia with iron loading; sideroblastic anemias
Parent terms: is a microcytic anemia; is a aplastic anemia; is a Refractory Anemia
Child terms with annotated genes: X-linked sideroblastic anemia with ataxia (1); sideroblastic anemia 1 (1); autosomal dominant sideroblastic anemia 4 (1); sideroblastic anemia 5 (1); myopathy, lactic acidosis, and sideroblastic anemia (2); sideroblastic anemia with B-cell immunodeficiency, periodic fevers, and developmental delay (1); autosomal recessive pyridoxine-refractory sideroblastic anemia 3 (1)
